Organism: Homo sapiens
Source: miEAA, NPInter mature

microRNAs (60):
- hsa-miR-124-3p
- hsa-miR-1243
- hsa-miR-1246
- hsa-miR-1279
- hsa-miR-1287-5p
- hsa-miR-1290
- hsa-miR-1297
- hsa-miR-1299
- hsa-miR-1305
- hsa-miR-151a-3p
- hsa-miR-16-2-3p
- hsa-miR-182-3p
- hsa-miR-183-3p
- hsa-miR-195-3p
- hsa-miR-200b-5p
- hsa-miR-200c-3p
- hsa-miR-208a-3p
- hsa-miR-208b-3p
- hsa-miR-222-3p
- hsa-miR-2276-3p
- hsa-miR-26a-2-3p
- hsa-miR-26b-3p
- hsa-miR-29a-3p
- hsa-miR-30a-3p
- hsa-miR-30d-3p
- hsa-miR-30e-3p
- hsa-miR-31-3p
- hsa-miR-3126-3p
- hsa-miR-3167
- hsa-miR-326
- hsa-miR-33b-3p
- hsa-miR-375-3p
- hsa-miR-4256
- hsa-miR-429
- hsa-miR-4465
- hsa-miR-488-3p
- hsa-miR-489-3p
- hsa-miR-495-3p
- hsa-miR-498-5p
- hsa-miR-499a-3p
- hsa-miR-506-3p
- hsa-miR-508-3p
- hsa-miR-513c-5p
- hsa-miR-514b-3p
- hsa-miR-516a-3p
- hsa-miR-516b-3p
- hsa-miR-519e-3p
- hsa-miR-520f-3p
- hsa-miR-543
- hsa-miR-544a
- hsa-miR-545-3p
- hsa-miR-548u
- hsa-miR-561-3p
- hsa-miR-5688
- hsa-miR-592
- hsa-miR-593-3p
- hsa-miR-599
- hsa-miR-875-3p
- hsa-miR-876-3p
- hsa-miR-938

microRNA set: NKRF
